GO term: extraction of mislocalized protein from membrane
Species: Aspergillus nidulans FGSC A4
Database: Gene Ontology annotations
Description: The removal of a mislocalized protein from a cellular membrane.
Identifier: GO:0140568
Parent terms: is a establishment of protein localization to membrane
Child terms with annotated genes: extraction of mislocalized protein from mitochondrial outer membrane (1)
Aspect: biological process
Evidence codes: IEA electronic annotation

Genes annotated directly (1):
- ANIA_10367 (ion-transporting P-type ATPase SPF1): involved in, IEA

Further genes annotated to more specific terms (1):
ANIA_07047
